# SAGA complex assembly

Organism: Mus musculus
Source: Gene Ontology annotations
Aspect: biological process
Evidence codes: IMP mutant phenotype

The aggregation, arrangement and bonding together of a set of components to form a SAGA complex, a SAGA-type histone acetyltransferase complex that contains Spt8 (in budding yeast) or a homolog thereof.

Genes annotated directly (1):
- Taf10 (TATA-box binding protein associated factor 10): involved in, IMP (occurs in embryo) PMID:28893950

Identifier: GO:0036285
Synonyms: SAGA complex formation
Parent terms: is a protein-containing complex assembly
